GO term: protein O-linked glycosylation via N-acetylgalactosamine
Species: Danio rerio
Database: Gene Ontology annotations
Description: A glycoprotein biosynthetic process starting with the covalent linkage of an N-acetyl-galactosamine via an alpha-glycosidic bond to the oxygen atom of a serine or threonine side chain in a protein, which can be further elongated with the sequential addition of sugar units resulting in the formation of a protein O-linked glycan.
Identifier: GO:0016266
Synonyms: core O-glycan biosynthetic process; O-glycan processing; protein O-linked glycosylation via N-acetyl-galactosamine
Parent terms: is a protein O-linked glycosylation
Aspect: biological process
Evidence codes: IBA biological aspect of ancestor; IEA electronic annotation

Genes annotated directly (2):
- xxylt1 (xyloside xylosyltransferase 1): involved in, IBA
- pomgnt1 (protein O-linked mannose N-acetylglucosaminyltransferase 1 (beta 1,2-)): involved in, IBA

Genes annotated directly: involved in, IEA (4):
- galnt14 (UDP-N-acetyl-alpha-D-galactosamine:polypeptide N-acetylgalactosaminyltransferase 14 (GalNAc-T14))
- galnt16 (UDP-N-acetyl-alpha-D-galactosamine:polypeptide N-acetylgalactosaminyltransferase 16)
- galnt18b (UDP-N-acetyl-alpha-D-galactosamine:polypeptide N-acetylgalactosaminyltransferase 18b)
- galnt8b.2 (polypeptide N-acetylgalactosaminyltransferase 8b, tandem duplicate 2)
